GO term: behavioral response to nicotine
Species: Rattus norvegicus
Database: Gene Ontology annotations
Description: Any process that results in a change in the behavior of an organism as a result of a nicotine stimulus.
Identifier: GO:0035095
Synonyms: behavioural response to nicotine
Parent terms: is a adult behavior; part of response to nicotine
Aspect: biological process
Evidence codes: IDA direct assay; IEA electronic annotation; IEP expression pattern; IMP mutant phenotype; ISO sequence orthology; ISS sequence or structural similarity

Genes annotated directly (14):
- Grm2 (glutamate metabotropic receptor 2): involved in, IMP PMID:28700935
- Ppara (peroxisome proliferator activated receptor alpha): involved in, IDA PMID:20801430
- Htr1a (5-hydroxytryptamine receptor 1A): involved in, IEP PMID:22921986
- Chrna6 (cholinergic receptor nicotinic alpha 6 subunit): involved in, ISS; ISO
- Chrna4 (cholinergic receptor nicotinic alpha 4 subunit): acts upstream of or within, ISO | involved in, ISO
- Chrna7 (cholinergic receptor nicotinic alpha 7 subunit): acts upstream of or within, ISO
- Htr2c (5-hydroxytryptamine receptor 2C): involved in, IMP PMID:17473916
- Chrnb1 (cholinergic receptor nicotinic beta 1 subunit): involved in, IEA; ISO
- Chrnb4 (cholinergic receptor nicotinic beta 4 subunit): acts upstream of or within, ISO
- Chrna3 (cholinergic receptor nicotinic alpha 3 subunit): acts upstream of or within, ISO | involved in, ISO
- Chrnb2 (cholinergic receptor nicotinic beta 2 subunit): acts upstream of or within, ISO | involved in, ISO
- Chrna5 (cholinergic receptor nicotinic alpha 5 subunit): involved in, IMP PMID:21278726; IMP PMID:30293722; ISO
- Npy2r (neuropeptide Y receptor Y2): involved in, IEP PMID:21195134
- Oprl1 (opioid related nociceptin receptor 1): involved in, IMP PMID:34854073
